Entropion
Homo sapiens, Harmonizome dataset DISEASES Text-mining Gene-Disease Association Evidence Scores 2025

Set type: disease
Association: gene-disease associations from automated text-mining of biomedical literature
Measurement: association by text-mining

Genes (86):
- OR6N1 (olfactory receptor family 6 subfamily N member 1)
- OR6N2 (olfactory receptor family 6 subfamily N member 2)
- OR6K6 (olfactory receptor family 6 subfamily K member 6)
- LTB4R (leukotriene B4 receptor)
- OR4C16 (olfactory receptor family 4 subfamily C member 16)
- SMTNL1 (smoothelin like 1)
- LACRT (lacritin)
- PRR15L (proline rich 15 like)
- MMP9 (matrix metallopeptidase 9)
- HMX2 (H6 family homeobox 2)
- KRT3 (keratin 3)
- DST (dystonin)
- LCN1 (lipocalin 1)
- LTF (lactotransferrin)
- DCXR (dicarbonyl and L-xylulose reductase)
- DKC1 (dyskerin pseudouridine synthase 1)
- TMEM154 (transmembrane protein 154)
- HMX3 (H6 family homeobox 3)
- CYLC1 (cylicin 1)
- WRAP53 (WD repeat containing antisense to TP53)
- NOP10 (NOP10 ribonucleoprotein)
- S100A7 (S100 calcium binding protein A7)
- GSG1L (GSG1 like)
- COL17A1 (collagen type XVII alpha 1 chain)
- NHP2 (NHP2 ribonucleoprotein)
- MYO3B (myosin IIIB)
- FBLN5 (fibulin 5)
- MMP7 (matrix metallopeptidase 7)
- KRT12 (keratin 12)
- TINF2 (TERF1 interacting nuclear factor 2)
- ATP6V0A2 (ATPase H+ transporting V0 subunit a2)
- RPP30 (ribonuclease P/MRP subunit p30)
- ECI2 (enoyl-CoA delta isomerase 2)
- RABAC1 (Rab acceptor 1)
- SPARCL1 (SPARC like 1)
- ELN (elastin)
- TNF (tumor necrosis factor)
- ZC3H12C (zinc finger CCCH-type containing 12C)
- IL1B (interleukin 1 beta)
- OR11L1 (olfactory receptor family 11 subfamily L member 1)
- HLA-B (major histocompatibility complex, class I, B)
- CTC1 (CST telomere replication complex component 1)
- DSG1 (desmoglein 1)
- NLN (neurolysin)
- KIF21A (kinesin family member 21A)
- PRCD (photoreceptor disc component)
- ARL6IP5 (ARF like GTPase 6 interacting protein 5)
- POLR3A (RNA polymerase III subunit A)
- LYZL1 (lysozyme like 1)
- TGFB1 (transforming growth factor beta 1)
- MAGEB17 (MAGE family member B17)
- TP53RK (TP53 regulating kinase)
- HS6ST2 (heparan sulfate 6-O-sulfotransferase 2)
- SCGB1D1 (secretoglobin family 1D member 1)
- EFEMP2 (EGF-like fibulin extracellular matrix protein 2)
- COPZ1 (coat protein complex I subunit zeta 1)
- CD4 (CD4 molecule)
- LAMA3 (laminin subunit alpha 3)
- IL1A (interleukin 1 alpha)
- ARVCF (ARVCF delta catenin family member)
- AGBL4 (AGBL carboxypeptidase 4)
- IFNG (interferon gamma)
- PKP4 (plakophilin 4)
- IL6 (interleukin 6)
- PARN (poly(A)-specific ribonuclease)
- CHST14 (carbohydrate sulfotransferase 14)
- IL17A (interleukin 17A)
- CXCL5 (C-X-C motif chemokine ligand 5)
- IL13 (interleukin 13)
- RTEL1 (regulator of telomere elongation helicase 1)
- CXCL8 (C-X-C motif chemokine ligand 8)
- SETSIP (SET like protein)
- NGF (nerve growth factor)
- JPH1 (junctophilin 1)
- DR1 (down-regulator of transcription 1)
- DEFB4B (defensin beta 4B)
- CDADC1 (cytidine and dCMP deaminase domain containing 1)
- DSG3 (desmoglein 3)
- MUC5AC (mucin 5AC, oligomeric mucus/gel-forming)
- HLA-DQB1 (major histocompatibility complex, class II, DQ beta 1)
- CCN2 (cellular communication network factor 2)
- TAC1 (tachykinin precursor 1)
- HMX1 (H6 family homeobox 1)
- PAX6 (paired box 6)
- PHOX2A (paired like homeobox 2A)
- IL10 (interleukin 10)
